Organism: Canis lupus familiaris
Source: Gene Ontology annotations
Aspect: biological process
Evidence codes: IBA biological aspect of ancestor; IEA electronic annotation; ISS sequence or structural similarity

Genes annotated directly (2):
- CCL25 (C-C motif chemokine ligand 25): involved in, IEA; IBA
- CCL5 (C-C motif chemokine ligand 5): involved in, IEA; ISS; IBA

Genes annotated directly: involved in, IEA (39):
- CCL14 (C-C motif chemokine ligand 14)
- CXCR3 (C-X-C motif chemokine receptor 3)
- CCR4 (C-C motif chemokine receptor 4)
- PTK2B (protein tyrosine kinase 2 beta)
- AGTR1 (angiotensin II receptor type 1)
- CCR6 (C-C motif chemokine receptor 6)
- ACKR3 (atypical chemokine receptor 3)
- ACKR4 (atypical chemokine receptor 4)
- LOC111093726 (uncharacterized LOC111093726)
- A0A8I3SA57
- CCR2 (C-C motif chemokine receptor 2)
- CXCR5 (C-X-C motif chemokine receptor 5)
- CXCL12 (C-X-C motif chemokine ligand 12)
- GPR75 (G protein-coupled receptor 75)
- CXCR6 (C-X-C motif chemokine receptor 6)
- CCL16 (C-C motif chemokine ligand 16)
- BDKRB1 (bradykinin receptor B1)
- CCL21 (C-C motif chemokine ligand 21)
- XCR1 (X-C motif chemokine receptor 1)
- BDKRB2 (bradykinin receptor B2)
- RXFP3 (relaxin family peptide receptor 3)
- CXCL11 (C-X-C motif chemokine ligand 11)
- AGTR2 (angiotensin II receptor type 2)
- CCL13 (chemokine (C-C motif) ligand 13)
- ARRB2 (arrestin beta 2)
- CXCR2 (C-X-C motif chemokine receptor 2)
- CCR10 (C-C motif chemokine receptor 10)
- CCL1 (C-C motif chemokine ligand 1)
- CX3CL1 (C-X3-C motif chemokine ligand 1)
- CCRL2 (C-C motif chemokine receptor like 2)
- GNAI1 (G protein subunit alpha i1)
- CXCL17 (C-X-C motif chemokine ligand 17)
- CCR3 (C-C motif chemokine receptor 3)
- GPR25 (G protein-coupled receptor 25)
- CCR5 (C-C motif chemokine receptor 5)
- ACKR1 (atypical chemokine receptor 1)
- CCR9 (C-C motif chemokine receptor 9)
- CCR1 (chemokine (C-C motif) receptor 1)
- CX3CR1 (C-X3-C motif chemokine receptor 1)

Genes annotated directly: involved in, IBA; IEA (13):
- CCL7 (C-C motif chemokine ligand 7)
- CCL4 (chemokine (C-C motif) ligand 4)
- CXCL10 (C-X-C motif chemokine ligand 10)
- CCL3 (chemokine (C-C motif) ligand 3)
- CCL8 (C-C motif chemokine ligand 8)
- CCL2 (C-C motif chemokine ligand 2)
- LOC480601 (regakine-1-like)
- CCL26 (C-C motif chemokine ligand 26)
- TFF2 (trefoil factor 2)
- CCL24 (C-C motif chemokine ligand 24)
- CCL23 (chemokine (C-C motif) ligand 23)
- CCL22 (C-C motif chemokine ligand 22)
- CCL19 (C-C motif chemokine ligand 19)

Further genes annotated to more specific terms (11):
- CCR7 (C-C motif chemokine receptor 7)
- CXCR4 (C-X-C motif chemokine receptor 4)
- JAK2 (Janus kinase 2)
- MPL (MPL proto-oncogene, thrombopoietin receptor)
- OXSR1 (oxidative stress responsive kinase 1)
- RBM15 (RNA binding motif protein 15)
- SH2B3 (SH2B adaptor protein 3)
- STAT5A (signal transducer and activator of transcription 5A)
- STK39 (serine/threonine kinase 39)
- THPO (thrombopoietin)
- WNK1 (WNK lysine deficient protein kinase 1)

GO term: chemokine-mediated signaling pathway
The series of molecular signals initiated by a chemokine binding to its receptor on the surface of a target cell, and ending with the regulation of a downstream cellular process, e.g. transcription.
Identifier: GO:0070098
Synonyms: chemokine-mediated signalling pathway
Parent terms: is a G protein-coupled receptor signaling pathway; is a cytokine-mediated signaling pathway; part of cellular response to chemokine
Child terms with annotated genes: chemokine (C-C motif) ligand 19 signaling pathway (2); chemokine (C-C motif) ligand 21 signaling pathway (4); C-C chemokine receptor CCR7 signaling pathway (3); chemokine (C-X-C motif) ligand 12 signaling pathway (4); C-X-C chemokine receptor CXCR4 signaling pathway (2); thrombopoietin-mediated signaling pathway (6)
